Organism: Candida albicans SC5314
Source: Gene Ontology annotations
Aspect: biological process
Evidence codes: IBA biological aspect of ancestor

Genes annotated directly (3):
- CTN3: involved in, IBA
- CTN1: involved in, IBA
- CAT2: involved in, IBA

Further genes annotated to more specific terms (4):
- CAALFM_C502920WA (uncharacterized protein)
- CAALFM_C704310CA (uncharacterized protein)
- CAALFM_CR04870CA (uncharacterized protein)
- CAALFM_CR04880WA (threonine aldolase)

GO term: carnitine metabolic process
The chemical reactions and pathways involving carnitine (hydroxy-trimethyl aminobutyric acid), a compound that participates in the transfer of acyl groups across the inner mitochondrial membrane.
Identifier: GO:0009437
Synonyms: carnitine metabolism; vitamin Bt metabolic process; vitamin Bt metabolism
Parent terms: is a amino-acid betaine metabolic process
Child terms with annotated genes: carnitine biosynthetic process (4)
